Organism: Mus musculus
Source: Enrichr library ENCODE Histone Modifications 2015
Set type: genes marked by a histone modification in a cell type, from ChIP-seq
Resource: http://genome.ucsc.edu/ENCODE/downloads.html

Genes (2631):
Efnb1, Tspan2os, Liat1, Ttc39b, Phactr2, Acot6, Pam, Notch1, Lynx1, Mccc1os, Gprc5a, Exoc7, Sestd1, Megf8, Fam120b, Nr4a2, Rala, Scx, Gucy1a2, Neurl3, Map2k5, Pfn1, Supt6, Eif5a2, A3galt2,
Gsto2, Gnl3l, Col4a3, Zfp30, Snx7, Evpl, Aire, Tmem14c, Snx6, Bmpr1a, Ccl27a, Fam151b, 4930577N17Rik, Yif1a, Rhpn2, Mterf3, Osbp2, Kdr, 1700017G19Rik, Msl3l2, Tspan1, Dnah6, Zfp455, Terb1, Prmt2,
Ica1l, Zfp433, Sec24d, Snord49a, Plcb2, Ccdc66, Ephb6, Hap1, Gnb4, Gadd45g, Mastl, Gnao1, Rps6ka2, Cttnbp2nl, Mafa, Arhgap26, Tmem158, Vps35, Gm5801, Wdsub1, Jam3, Fam184b, Ccdc17, Gdf11, Prph,
Otud1, Mrpl40, Smug1, Extl2, Rigi, Mst1, Baiap3, Dnah7b, Soat1, Hlx, Mir3074-2, Sdf2l1, Cryl1, Tapbpl, Fzd4, Slain1, Hivep2, Dnajc12, Zfp65, Syt7, Cyp4f13, Prdx6, Cfap74, Plod2, Particl,
Lekr1, Kdm1a, Pkia, Pdia6, Kctd17, Plxna4os1, Cobll1, Zfp87, Dnajb14, Deptor, Zfp28, Ubald1, Eif4e3, Get4, Myo1h, Mapk8ip2, Nfs1, Aldh1l2, Zfp687, Selenbp1, Gpatch3, Chrnb2, Homez, Zfp963, Cfl1,
Adgrg7, Dlgap3, 4930429B21Rik, Il1rap, Myh14, Lars1, Tmem128, Tspan17, Btd, Spata31d1b, Cldn12, Capn2, Rasgrp1, Cerox1, Rnf169, Zfp382, Rel, E030013I19Rik, Lyar, Med21, H2-T24, Mtus2, Sack1f, Acot4, Zfp788,
Fundc1, Eid2b, Sprtn, Igsf11, Lrrc28, Lysmd1, Tubg2, Dzip1, Ca5b, Srsf12, Tmem106c, Elmod2, Fancg, Cdc16, 2200002J24Rik, Tcf25, Slc29a2, Secisbp2, Nucb2, Katnal2, Fbxo32, Ckap4, Kif1b, Mir19b-1, 1810062G17Rik,
Shisa4, Atp8b5, Mphosph10, 4930578N18Rik, Galnt11, Crmp1, Plaat5, Cwc15, B9d1, Nptxr, Gtf3a, Acap3, Elapor2, Twsg1, Rab29, Chmp4c, Dbndd2, Dusp3, Dcun1d2, Prkn, Tacr2, Gm11837, Drc5, Unc13b, Zfp184,
Spef1l, Wbp2nl, Per3, Kif3b, Fyttd1, Mbd4, Dnaaf3, Cntln, Fgf3, Stx4a, Smpdl3b, Nme2, Fgf2, Gemin2, Adcy3, Ushbp1, Tmc7, Zfp572, Agl, Tent5b, Marchf9, Serpinh1, Adss1, Tcp11l1, Mrps2,
Timm50, Mir804, Sap130, Stxbp5l, Mex3b, Stx18, Sugp1, Aldh5a1, Fra10ac1, 4933439C10Rik, Zfp119a, Ift122, Slc9b2, Yme1l1, Cd80, Spring1, Dbndd1, Stk32c, Akap17b, Mfrp, H2-M3, Gpr6, Med4, Itpr3, Trip11,
Sorbs3, Itgb3, Ptprn2, Zfp947, Slc2a13, Ephb3, D730005E14Rik, Pet117, Pdk4, Rexo5, Kcp, Misfadt, Wnt3a, Mtcl1, Pierce2, Pde11a, Pacsin3, Manf, Rassf6, Ehbp1, Sub1, Cyp2r1, Klhl18, Trappc1, Nuak2,
Fndc3b, Ankef1, Selenop, Celsr1, Gm266, Smim26, Cds1, Arl6, Lrrk1, Srgap1, Slc16a5, Mtus1, Entpd5, Gcdh, H2-T3, Myo6, Hcls1, Ikzf3, Cr2, Dnajc16, Etfdh, Prdm2, Marveld2, Patj, Scml2,
Slc60a2-ps1, Tbl1x, Bmal1, Tmem41a, Bmp1, Sstr5, Bbs7, Dsel, Mir3057, Smoc2, Pex14, Otx1, Csf2rb, Snn, Pclo, Gpr157, Epb41l4a, Cfap410, Mafb, Tmem108, Rims2, Sds, Sbds, Msi2, Kazald1, Icam2,
Lcat, Nfatc1, Hhat, Fli1, Intu, Cyp39a1, Itga9, Crppa, Mfsd6, Slit2, 2810025M15Rik, Trim37, 4930444P10Rik, Abce1, Cimip5, Cyp2d22, Ptdss1, Rap2b, Ogfr, Sh3bp4, Fstl5, Gtf2h5, Hmga2-ps1, A530088E08Rik, Commd2,
Gsap, Acer1, Slco3a1, Amigo2, Pcnt, A230020J21Rik, Rbfox2, Dyrk4, Rab3ip, Pgm3, Eci3, Bbof1, Gm10549, Vash2, Dnai3, Sox8, 4833412C05Rik, A730036I17Rik, P2rx1, Ift46, Ppcdc, Gpatch1, Apmap, GM14548, Dact3,
Itih5, Cdcp1, B330016D10Rik, Foxd2, Psmb11, Phax, Hbegf, Trmt10a, Pcnx1, Spem2, Nova2, Fam110b, Tshr, Cbln1, Igbp1, Glipr1, Paqr6, E130317F20Rik, Ankrd26, Mcrs1, Slc25a30, Zbtb49, Bik, Map3k9, Fam163a,
Or5m3b, Mixl1, Vsig10, Shld2, Dhx38, Dnajc17, Dner, Cd3g, Tubb6, Pygb, Zfp64, Fnbp1l, Hspa12a, Gm10782, Nme6, Camk2n2, C330022C24Rik, Mei1, Tcf7l1, Chid1, Cdk5r2, Cox4i2, Zfp239, Acat1, Cfap58,
5730522E02Rik, Slc25a24, Msrb3, Polr2b, Zxdb, Macrod2, Diras2, Golga1, Steap1, Acad8, Mcidas, Il21r, Lamc1, Ndufa1, Coa8, Coq4, Tmem9b, Mir17hg, Flt4, Dctn3, Pwp2, Zfp457, Crisp2, Dock6, Zfp879,
Pla2g4b, Dnajc19, St8sia6, Agpat3, Pyy, Zfp825, Nt5c3b, Sipa1l1, Alk, 1110038B12Rik, Gsdmd, Pgpep1l, Selenos, Tmem45a, Adcy5, Nnt, Socs1, Flywch2, Foxo1, Ccdc89, Gcn1, Ppp1r3b, Stbd1, Ahrr, Cyp1a1, Slc6a8,
Zfp558, H2ac12, P3h4, Ndufb2, Rbms2, AA414768, Rnf207, Fbxw8, Alpl, Zfp444, Acaa1b, BC016579, Neu1, Ltbr, Capns1, Pbx4, Txndc16, Cabin1, Cpm, Tmem71, Otud7a, Map9, Rasgef1b, Atp13a3, Zfp551,
Esyt3, Plaa, Zfp276, Mchr1, Bhlhb9, Bag5, Tmem17, Ctbs, Eif2d, Hmgcs2, Ccdc40, Arhgef28, Dnm3, Als2cl, Mfsd2a, Lama3, Usp11, Plekha3, Slc3a1, Rhbg, Glmn, Tas2r126, Il1r1, Lrrc27, Exoc3l4,
Smpd4, Pkp2, Tbx21, Dram1, Akain1, Enthd1, Grhl1, Arhgef10, 4933412E12Rik, Rorb, Ankrd44, Gins1, Pyurf, Phyh, Tmt1a3, Shisa3, Pear1, Eogt, Abcg5, A130010J15Rik, Gpr75, Fbxo44, Lyve1, Slc2a3, Spata4,
Srpk2, Papss2, Plekhg6, Mctp2, Efhc1, Psmb8, Mir138-2, Gm20556, Tmem68, Cygb, Capn11, Ebf3, Hspg2, Itga2, Cul4b, Rnf144a, 6720483E21Rik, Pex7, Cenpv, Riox1, Osmr, Heatr1, Zmym2, Hspa9, Taf2,
Prkaa2, Dusp18, Zc2hc1a, Dmac2, Cfap206, Gatad1, Tfcp2l1, Slc10a4, Nup62cl, 4930568G15Rik, Phtf1, Smad6, Nudt19, Dmc1, Klrg2, Pde2a, Lrmda, Dpysl5, Cblc, Dixdc1, Smim14, Brms1, Brms1l, Zfp983, Cbs, Mterf1a,
D130043K22Rik, Abcd3, Alg6, Clmb, Lhx4, Cfap298, Errfi1, Nectin3, Upk3a, Lgals8, Mlxip, Afg3l1, Fastkd3, Tbc1d30, Gm16287, Pld2, Gpr162, BC030476, Sbf2, Itga1, Tacc2, Cpq, Vwa3a, Lrrc1, Tgfa,
Clstn2, Zfp941, Sox6, Ccdc15, Zfp629, Pom121l2, Fam229a, 1700122O11Rik, Ephx2, Ubfd1, Sfmbt1, Smagp, Ywhaz, Traf1, Cybrd1, Acnat1, Kcnq5, Heyl, Septin2, Paqr8, Lrrn4cl, Ccdc93, Lrrc36, Rab3d, Vcf2,
Creb3l2, Tgfbrap1, Sidt1, Abhd6, Fpgt, Mir5133, Sec31b, Rab3b, Ccdc171, Raet1c, Carmil1, Tceanc2, Coro2a, Gle1, Itgb5, Magi3, Ap4e1, Gm5148, Shd, Mtch2, Selenom, Hip1, Pkd1l3, Hpse, Enpp5,
Mir200a, Mcoln2, H1f8, Meaf6, Uri1, Chchd2l2, Map4k4, Akr1e1, Tssk2, Dact1, Rab36, Rem1, BB283400, Pde4a, Ablim3, Gda, Mlxipl, Tef, Or52a5, Or2ab1, Atp1b1, Rarres1, Wbscr25, H2ac13, Taf7,
Nkap, Ctcfl, Tyw5, Map7, Castor2, Meioc, Rabgap1l, Pkd1, Pcca, Cfap70, I830077J02Rik, Fam89a, Mrpl21, Btc, Nckap1l, Pira4, Zfp991, Grb14, Wdr19, Gm13285, Zfp595, Snx31, Chd6, Bhlha15, 4930555B11Rik,
Adamts3, Insl6, Tmem138, Hpcal4, Uaca, Spint1, E230025N22Rik, Ddx43, Pglyrp1, Tbl3, Mrtfb, Pllp, Triqk, Slfn14, Tnfsf10, Dusp6, Dapk1, Anxa3, Zfp964, As3mt, Rab31, Tpmt, 1700010I14Rik, Kcnk6, Ttc13,
Zfp248, Zfp108, Hira, Sqle, Rsph3a, Crot, Zc3h12b, Lix1l, Serpinb5, Fgf1, Rflnb, Ric8a, Galnt4, Kdm4a, Glt28d2, C3ar1, H2-T22, Kcnj10, Lactb2, Zfp286, Lct, Sqor, Spata33, Pira11, Glud1,
Phtf1os, Eif2ak2, Rnf128, AI506816, Mrpl10, Dnah11, Trmt2b, Tesk2, Trim16, Nudt17, Peli3, Armh3, Zfp267, Agbl4, Plekha5, Trappc2, Zfp960, Slc25a14, Camk2n1, Trmt5, Mmgt1, Pard3b, Plin4, Man1c1, Jkamp,
Pigf, Kcng3, Pkd1l2, Tgfbr2, BC049715, Kcnj4, Ephx3, Hook1, Adgrv1, Itga7, N28178, T2, Rad9b, Rtn4r, Rgs19, Arhgap31, Gata3un, Dipk1b, L1cam, Plscr2, Clcn5, Ctns, Ccdc38, Elac1, Ciart,
Stag3, Cmtm6, Wdr47, Zbtb8b, Slc39a11, Prss44, Mgat5, Dzip1l, Rab27a, 6530411M01Rik, Romo1, Corin, Gm13034, Snx14, Fam237b, Fzd8, Ptges, Sdhaf3, Ift38, Slc12a2, Trpc1, Nfxl1, Cdc14b, Zfp781a, Rnd1,
Scin, 9530082P21Rik, Vangl2, Tc2n, Zfp784, Spsb1, Eef2, Mgat3, Gfi1, Asah1, Syn1, Acat2, Stpg2, Smco2, Pigyl, Pradc1, Manea, H2bc1, Cidea, Lypd6b, Kash5, Cadm2, Slf1, Yes1, Pkn3,
Medag, Fas, Vdr, Pacrg, Vps29, Stau2, Camkmt, Clstn3, Tsc22d3, 1700051A21Rik, Tmem168, Polr2k, Mettl22, Adipor2, BB557941, Frmpd1, Bub1b, Cbx8, Spata18, Rab15, Ca8, Rnf121, BC051019, Kif3c, LOC666331,
Anxa5, Cog7, Mtmr2, Tlr2, Adam21, Cpne3, Exosc1, Dlec1, Mypop, Lbh, Fbxo17, 1700123M08Rik, Slc39a14, Trio, Il27ra, Tarbp1, Wdr17, Zfyve19, Tmem126a, Hoxd1, Rasgrf2, Bmp6, Snrpb2, Vmn1r21, Krt18,
Apol7d, Figla, Cib2, Slc25a5, Slfn5, Ndufs2, Zfand1, Garem2, 1700030A11Rik, Itga2b, Cep55, Acat3, Cdcp2, Lysmd4, Caskin1, Pbx1, Ascl4, Ferry3, Gm11627, Trim41, Slc66a3, BC052040, Dst, Dnal4, Igfbp4,
Mir23a, Col5a3, C1ql1, Gab2, 1700064M15Rik, Nmrk1, Tmsb4x, Rnft2, Oscp1, Gm19345, Cyp4f17, Cdk10, Tnfsf14, Sdha, Cc2d2a, Gpr150, Arg2, Il17c, Dennd2a, Trp53inp2, Jakmip1, Entpd1, Clmn, Tigar, L3mbtl1,
Cinp, Ptpn18, Ovol1, Polr1a, H2ac19, Card19, Card14, Ttll13, Vill, Nhlrc1, Vwa8, Epha4, Fam171a1, Tbc1d1, Myom1, Hormad1, Orai2, Dock3, 1810012K16Rik, Nrep, Pirb, Cldn23, Zfp9, Zbtb16, Zfp54,
Hsd17b4, Zfp781b, Dennd11, Kyat3, Arhgef37, Icosl, Odad1, Chst8, Enpp1, Pdp1, Dennd5b, Ugt1a2, Rps4l, Rps13, Mir205, Sucla2, Myo3a, 1700016H13Rik, Kcnab2, Reep1, Ttc12, B230208H11Rik, Ccdc122, Zhx3, Afap1,
Fzd3, Zfp82, Nod2, C9orf72, Mybpc3, Pomt1, Tgfbr1, Ca13, Plat, Foxp2, Nrip3, Cfap44, Atg4c, Hcrtr1, Ggt7, Zbtb6, Tmem220, Zpr1, Atoh7, Ntsr2, Dleu7, Bms1, Kcns3, Phyhip, Maip1,
Wsb1, Atoh1, Smpd3, Slc25a34, Fkbp11, Dnah8, Rps23rg1, Ibtk, Ppara, Dnal1, Cdk20, Timeless, Tti2, Fam135a, Fsd1l, Ypel1, Phospho2, Tmem52, Smim15, Tfip11, Armc2, Ercc6l2, Ptcd3, Pigg, 3110040N11Rik,
Tep1, Grsf1, Tnfrsf23, Nrp2, Stk26, Tceal9, C1s2, Paqr5, Stat2, Zfp819, Ptma, Irag1, Slc2a6, Kif26b, Lpcat2, Armc3, Myd88, Farp2, Gstm7, Rtl8b, A230108P19Rik, Tmem161b, Antxr2, Vipr2, Vmn2r29,
Yae1d1, Nav1, Pigx, Mir351, Cpne8, Ggh, Gm14379, Trmt44, Matk, Il17rc, Rsl1, Coa4, Zfp40, Them4, Lims2, Orc3, Cda, Lysmd2, Scfd2, Fbxw9, Hsd17b11, AK129341, Dagla, Npc1, Nfyc,
Anxa11, Fgf15, Ccser2, Zfp369, Rabep2, Cmtm8, Drc4, Gnaz, Npnt, 9530080O11Rik, Efcab12, Zswim9, Eri2, Creld1, Mm2pr, Fa2h, Rec114, Snord49b, Fbxo4, Lca5, Cenpc1, Zfp2, Mrtfa, Chmp1a, Phc3,
Nid2, Fcgr3, Tgtp2, Ppp1r8, Tnfsf9, Gpat3, Ddit3, Tomm6os, Hmgxb3, Tbc1d16, Rap1gap2, Slc7a7, Drd4, Sntg2, Mterf2, Rab38, Ergic1, Cchcr1, Milr1, Ripk4, Tspan9, Pla2r1, Ddx47, Gm12250, Npdc1,
Zfp729a, Boll, Mirt1, Ndufs4, Cmc1, Zfp677, Rgs16, Laptm4b, Zfp994, Ric1, Atf7ip2, Slc36a4, Zfp612, Bst2, Bbs4, Mrm3, Efhb, Cstpp1, Elf4, Cfap418, Ift74, Zfp85os, Heg1, Klk8, Lypd4,
Pgcka1, Map10, Sh3gl1, Mir1962, Trpm6, Zfp975, Slc30a7, Smim12, Zfp521, Tmem240, Phykpl, BC061194, Klhl8, Gsdma, Prepl, Nol10, 5730409E04Rik, Diaph2, Kcnq1, Sema5a, Tdrp, Fabp3, Coa6, Wfs1, Ap3s2,
Eloa, Arhgap8, Smarcd2, H1f10, Kidins220, Atp2c1, Zscan2, Hykk, Lrig3, Zc3h8, Slc27a2, Glis1, Nmi, Tas1r3, Elp4, Tjp2, D630041G03Rik, Gpc2, Gpr68, Kif21a, Cbr3, Zfp422, Gcnt4, Map6d1, Mx2,
Zfp12, Gm9899, Dusp22, Tnfrsf22, Cdkl2, Gsto1, Usp3, Zfp873, Kif13b, AI427809, Poll, Cby1, Slc8a2, Tspan18, Smim10l2a, Gtpbp8, Zfp712, 1700042O10Rik, Rap2a, Stard13, Zfp316, Pxdc1, AI597468, Osbpl9, 5031434O11Rik,
Cavin3, Mycbp2, Myo5a, Rad51, Ccdc158, AI317395, Cacna1c, Rusc2, Cdh3, 1700037C18Rik, Leprotl1, Csrnp2, 5031439G07Rik, Asns, Lrrk2, Espn, Tram2, Sec22a, Clec3b, Layn, Plscr3, Scn5a, Pcdh12, Stard3nl, Gls2,
Cracdl, Gng4, Bcr, Gmds, Smyd2, Chn1, Gm5141, Ugp2, Tmem254, Aldh3b1, Lsr, Ttc8, Mir546, Ap1s2, 4930550C14Rik, Oxtr, Lpcat1, Rnf183, 4930520O04Rik, Gas2, Aif1l, Mmaa, Crip3, Rpp40, Perp,
Treml2, Zfp872, Nap1l3, Ubash3b, Vps9d1, Vamp4, Fancb, Tmem163, Gjb2, Desi2, Nxn, Zfp942, Simc1, Hectd2, Zfp146, Klhl32, Gm973, Hrh3, Gnpda2, Cpsf4l, Prkrip1, Unc45b, Cers4, Slc22a15, Gpr160,
Ssbp4, Ripply2, Atg3, Ccdc112, Nhs, Wnt11, Cav2, Rasl11a, Cacna1b, Socs5, Cped1, 3110021A11Rik, A730056A06Rik, Polr2i, Rab28, Cfap299, Pitx3, Ulk2, Tbc1d9b, Sdad1, Hvcn1, Aadat, Drc2, AB124611, Tm6sf1,
Epm2a, 1700045H11Rik, Snord88a, Nipal1, Zfp850, Mxra7, Pla2g10, Arhgap28, Snhg5, Syt13, Vax2, Rhpn1, Rgs2, Tbx10, Cytip, Cyth1, Ttc22, Aasdh, Cdkl5, Fam13a, Actn2, Mical2, Nab1, Zfp472, Zcchc14, Mycbpap,
Scnn1g, Cfap69, Rnft1, Stk4, Zyg11b, Nrp, Adam15, Lppos, Cpxm1, Ero1b, Prkag3, Tamalin, Antxr1, Shkbp1, Mboat1, Ankrd29, Mir27a, Zfp1008, Map3k5, Mospd4, Mrps27, Lgr4, Nup214, Hoga1, Homer2,
Spag1, Tmem18, Tec, Ptgs1, Ube2q1, Bbs2, Lrp4, Adarb1, Pkdrej, Frem3, Lipg, Alkal2, Sart1, Pla2g1b, Raet1e, Smyd3, Slc22a21, Xylb, Ei24, Cgas, Nptx2, Nt5c2, Gm20257, Tmem145, Spats1,
Lacc1, Mir92-1, Ppp1r36dn, Qng1, FUT10, Uqcc6, Scube1, Dnah7a, Cited1, 4930449E18Rik, Lactb, Cys1, Sec14l4, Tgm5, Pced1b, Lama5, Gm10046, Matn3, Hddc2, Rap1gap, F3, C1qtnf5, Rccd1, Zbtb40, Arrdc1,
Bmi1, Spdya, Nicol1, Mapkap1, Tmem59, A930003A15Rik, 4930563E18Rik, D3Ertd751e, Slc41a2, Pgbd1, Sult4a1, Rhob, Ptafr, Mpst, Slc4a8, Ube2d1, Sdk1, Spink2, Ube2e2, Aldh1b1, Cdh5, Kdm1b, Spink4, Smu1, 9030204H09Rik,
Mpp4, Dusp9, 1700003M07Rik, Bsn, Ctso, Elovl4, Erbb3, Pdgfd, Slc67a2, Ikbke, Dmrtc2, Alcam, Supv3l1, Zfp738, Zfp867, Mir24-2, Arc, Gpr176, AI597479, Tmem192, Upk2, Cfap43, Zfp459, Zfp105, Zfp93,
Cyp2b10, C030016D13Rik, Rasl12, Pira7, Il15, Mir27b, Lrriq3, Atp2a3, Moxd1, Ccdc63, Adam22, Csrp2, Enkur, Nup42, Snora61, Fbxl21, Arxes2, 4930433N12Rik, Espnl, Accs, Slc1a1, Ca1, Mir20a, Snora26, Dnajc27,
Sil1, Pfn3, Clstn1, Atp6v1c2, Mcpt2, Epop, Serhl, Ets1, AU041133, Rasal2, Anapc10, Zfp809, 1700025G04Rik, Slc46a1, Kcna4, Mrpl27, Sox30, Tbcb, Zfyve26, Raet1b, Slc17a4, Gprasp3, Gm15408, Klhl6, H2ac1,
Taf10, Fn1, Gm3604, Klhdc4, Gbx2, Tm4sf5, Stap1, Irak1bp1, Gm11992, Acbd3, Hsd17b10, Ca12, Ifi47, Cyld, Pnpla7, Gpr21, Mtfmt, Slc39a10, Fam124a, Slc35f2, Cnrip1, Rnf146, Golga3, Akap19, Cyp2s1,
Scn3b, 1700013G24Rik, Map3k3, Ephb2, Noxa1, Zc3h12d, Tmem181a, Appl1, Pop7, Tvp23a, Bmpr2, Rab11fip4, Gm527, Dync2li1, Cfap100, Prss32, Elp2, Ttll3, Edem2, Rnls, Pax6, Slc35a2, Rpp38, 2810442N19Rik, Fbxl12os,
Ch25h, Igf2os, Nppb, Ly6g6d, Ubtd2, Tlcd3a, Shisa9, Syt2, Plekhg3, Mmp28, Fbxl16, Col4a4, Asb13, Npw, Immp1l, Scgb1c1, Palb2, Lrrc49, Mvk, Gstt1, Mir26a-2, Rufy1, Slc19a3, Arhgap10, Insm1,
Scg5, Gpr153, Mre11a, Adora2b, Cdk11b, Meiob, Gas6, Camkk1, Npr2, Rad17, Gm4890, Rhoq, Lxn, Mpv17l, Lrrc40, Cript, Naaa, Dhodh, Lpar1, Pnma2, Upf3a, Akr1b10, Macrod1, Dctn5, Tmem91,
Map4k3, Rsad1, Rhou, Creb3l1, Ncoa3, Bcl9, Pcnx2, Mir713, Ppfibp2, Jag2, Nanos1, Nrsn1, Hdac6, Depdc1a, Dtx4, Nf1, Snrpa1, Tbc1d32, Fam184a, BC065397, Ephx4, Dll1, C530005A16Rik, Marveld3, Il3ra,
Ksr2, Acot1, Rrm2b, Cabyr, C1ra, Nln, Nxph4, 9430037G07Rik, Stc2, Nedd4l, Radil, Ttll1, Tmem74, Cpped1, Rhoh, Serinc2, Foxe1, Acy3, Klf15, Rai14, AI118078, Fam241b, 2310005A03Rik, Rad54l, Rdh12,
Prpf40b, Pgap1, Spa17, Syne1, Ndfip2, Pigz, Rad51ap2, Npl, Trmt13, Adora2a, Frmd5, Csf2, Fhod3, Tmem237, H4c12, Cdca7, Tnfrsf11a, Nherf1, Lpgat1, Usp27x, Ifngr1, Kcna7, Trim11, Was, Ankrd45,
Phyhipl, Phka1, Brsk2, Mall, Urah, Prr19, Stx6, 9030404E10Rik, Gid4, Sdc3, Ago4, Zmynd15, Ankrd35, Trip13, Rasgef1a, Gip, Nr0b2, Mansc1, Etv4, Dusp4, Rfx5, Cct3, Glyr1, Ccnjl, Hsdl2,
Shisal2b, Ptgr3, Unc5b, Elovl2, Dmrta2, Tdrkh, Rimklb, Igsf9, Lmbr1, Foxd2os, Epn2, Crnde, Ro60, Gkn3, Dpy19l4, Tnfaip3, BC089491, Gtf2a1l, Plxnd1, Itm2a, Nudcd1, Zfp273, Rap1gds1, Rnf43, Ppp1r42,
Prkce, Trim68, Slc25a27, Gm5113, Tsn, Ndrg1, Pgbd5, Ttc27, Prdm5, D5Ertd605e, Cox18, Actl9, Chrnb4, Tesmin, Trim34a, Tap1, Entpd3, Cpap, Mir1901, Gabrd, Denr, Utp6, Cutal, B4galnt2, Septin10,
C030037D09Rik, Gnb3, Flvcr2, Zc3hav1l, Mir152, Lmo7, Tor3a, Itgav, Micu2, Dennd3, Snora24, P2ry2, Cebpb, Oser1, Churc1, Echs1, Ddc, Pim2, Tcaf2, Card10, Sh3rf3, Epha10, Slc13a4, Vim, A230072C01Rik,
4930594C11Rik, Cdc42ep5, Coxfa4l3, Rapgefl1, B430010I23Rik, Sfrp5, Gmip, Lmbrd1, Adap1, Gemin8, Ndufv3, Gpr3, Gstm4, Rbmx2, Ldlrad3, Snx24, Marcks, H2-Q10, Igsf8, Arsb, Atrnl1, Traf2, Ttll9, Mgmt, Zfp133-ps,
Rimkla, Sowahc, Ankrd60, Hacl1, Myl12b, Fig4, Slc13a5, Smarcal1, Trim58, Irgm1, Dpcd, Nfix, Trpm5, 1700125G02Rik, Rell1, Mesp2, P2rx4, Gpr137b-ps, Zfp94, Cabcoco1, Greb1l, Zfp300, Rnf122, Pmpcb, Frem2,
Cpeb1, Gpc1, Ift52, Adam8, Pigb, Tubb4b, Usp43, Gm15787, Cct8, Kat14, Nsmce2, Slc4a11, Cdk5r1, Rln1, L3mbtl3, Fzd6, Magoh, Gemin6, Ctsc, Mtmr1, Fam221a, Ckmt1, Rbpms2, 1700028E10Rik, Cisd3,
Sdf2, Olfml2b, Gm13286, Cyp46a1, H2bc27, Cplane1, 4930483J18Rik, Ednra, Trmu, Pik3c3, Fam174b, Dnajc9, Spata7, Bfsp1, Sclt1, Pex3, Dok7, Gtf2e1, Cgnl1, Dhdds, Rgmb, Ganc, Zfp202, Gpc3, Cpa1,
Cadm4, Nomo1, Ccdc50, Sord, Depdc7, Snta1, Tcf15, Ace, Lzic, Eda, Osbpl6, Galm, Cntrob, Ccpg1, Lenep, Mtx2, Mtrfr, Agbl2, Bcat2, Sod2, Tbc1d2, Eddm3b, Pcdh7, Thnsl1, Tmem231,
Cops8, Spata31d1a, Tns3, Mir130b, Cfap45, Camk2d, Alyref2, Hmox2, Fam20b, Commd10, 4933404O12Rik, Vma21, Smim33, Fbln2, Zfhx3, Echdc3, Cycs, 9130019P16Rik, Hal, Hsd17b7, Epb41l1, Kantr, Phc1, Prkacb, Atad1,
Zbtb7c, Gm13290, P2rx5, Gca, 2210408I21Rik, Hck, Prkar2a, Draxin, Ahr, Kifap3, Themis2, Stox1, Echdc2, Iqcb1, Zfp938, Matn2, Axl, Pacsin1, Mab21l3, Ccdc28a, Zfp212, Ddit4l, Dcbld1, Fam199x, Dnajb9,
Slc35e3, Pld1, Ift70b, Fbxo41, Oasl2, Gata3, Fgfr3, Klf2, Tmem87a, D930020B18Rik, Senp8, Pxylp1, Nhsl1, Zfp458, Pcdhgb7, Gphn, Ttc34, Prss57, Ttc21b, Zfp560, Aldh3a2, Sms, Actr3b, Zswim6, Actl10,
Sptan1, Inpp1, Kif5c, Prkcb, Ints9, Ppp1r1b, Bcl7c, 1110019D14Rik, Acot2, Tekt1, Syne2, Tmem19, Sec31a, F2rl1, Gpatch2, Slc25a42, Kif26a, Cplx1, Rabl3, Tnfrsf1a, Dusp19, Smim10l1, Acvr2b, Samd5, Pik3ap1,
Pex5, Skida1, Hdac8, Sncb, H2-Q4, Kcnh6, Otulinl, Ift43, Rps6ka4, Rapgef3, Zc3h6, Slc29a4, Mpzl3, Glb1l2, Fras1, Flt3, Parp3, Npr1, Six5, Ptpdc1, Elovl3, Mir1983, Zfp14, Ldhb, Gm3230,
Arv1, Ppp4r4, Akr1b8, Il20rb, Zfp3, Amacr, Gpx7, Zhx2, Btnl10, Srp19, Nr4a1, Dmxl2, Clca1, H60b, Prkx, Plcg1, 1700001O22Rik, Nphp3, Dubr, 4932441J04Rik, Raver2, Fam151a, Cdkn2b, Rspo4, Slc9a2,
Pls1, Rundc3b, Snupn, 1110002L01Rik, Ppl, Mpzl2, Pigbos1, Dach2, Arhgef11, Mmd, Tmem184c, Rnf113a1, Exoc6b, Bcl2l15, Snai1, Cyp4v3, Brd9, Tmem42, Prkra, Eno4, Tlx2, Gpn3, Ldlrad4, Pimreg, Csgalnact1,
Foxq1, Dcun1d3, Tbc1d19, Trmt6, Fkbp5, Serac1, Cyp2u1, Psmg1, Pde4dip, Tmem37, Fgl2, Elp1, Thap12, Ogdhl, Vstm5, Odad4, Zdhhc9, Mettl21a, Ddx60, Cyp7b1, Wdr35, Ofd1, Rab39a, Ndufaf4, Srsf11,
Arhgef9, Fam171a2, Gm13272, Ocln, Cacna1g, Rwdd2a, Map7d3, Gpc5, Ints1, Mgat5b, Scp2, Dhrs7, Hikeshi, Gpsm1, Rcsd1, Col6a2, Lhx2, Pwwp2b, Mvb12a, Ypel2, Eif3d, Gprin2, Gnmt, Pou3f1, Whrn,
Dgkh, Cxcl16, Sun3, Dlat, Lrrc10, Ifnlr1, Atp11a, Kcnj5, Cd160, Oas1b, Calm4, Abca5, Kcnn3, Spata32, Rilpl1, Rnaseh2b, 2010106C02Rik, Plk2, Usp53, 1110032F04Rik, Zfp449, Uggt2, Rab33a, Nt5e, Mmp27,
Med23, Klhl35, Mpp2, Ramp1, Nipsnap3b, Enc1, Zfp277, Sfxn5, Spg7, Syndig1l, Fam114a1, Zswim5, Plekhh1, Alox15, Rars2, 1810034E14Rik, 9330159M07Rik, Il12rb2, Tmem154, Ttpa, Acot8, Dhrs3, 9130401M01Rik, Id4, Gm9961,
Qpct, Rbm34, Cd276, Cntrl, Myo10, Snhg18, Stx3, 2510009E07Rik, Slc27a6, Bex1, Arhgef39, Mir145a, Ina, Baiap2l1, Lima1, Gfpt2, Pmaip1, Tmem216, Ccdc102a, 2410006H16Rik, Ccdc18, Ryr1, 1700060C20Rik, Pou5f2, F2rl3,
Asap2, Sema4f, Chic2, Btbd6, Pik3c2a, Skap2, Thsd1, Gprc5b, Ppt2, Arxes1, LOC100861615, Wasf3, Mir1938, Cmtm3, Gm16386, Prkcq, Capg, Kctd7, Tlr3, Cldn5, H2-K1, Bend4, Gimap9, Socs2, Pls3,
Eme1, Ighmbp2, Fsip1, Ccdc127, Miso1, Atp8a2, Chsy3, Zpbp2, Zfp619, SIGLEC5, Arhgap29, Zmym4, Luzp1, Ankrd39, Erc1, Sergef, Snx32, Prodh, Epha1, Armh4, Zkscan16, Cyth4, Gm14137, Slc2a12, Aifm2,
Pura, Mcts1, Dnajb13, Fggy, Nptx1, Cyp4x1, Syt12, Zfp354b, C4bp-ps1, Cdk16, Zcchc7, Oas1c, Pusl1, Slco4c1, Gata2, Pcdh17, Eny2, Azin2, Cln8, Lrrfip1, Arrdc4, Qsox1, Mipep, Entpd7, Gatm,
Fam131b, Zfp185, Shox2, Zfp493, 2210408F21Rik, Tpd52l1, Spmip4, Efr3b, Jpx, Tmod3, Lyst, Gal, Galc, Rasl2-9, Zfp456, Fhl4, Arhgef18, Fmn1, Elavl4, Etnk2, Habp4, Neurl2, Izumo1, 4930522O17Rik, Rragb,
Mllt3, 1700120C14Rik, Irf1, Mblac1, Cast, Ptpn13, Ripply3, Fbxo16, Kcnmb4, Cgref1, Atp6v0e2, Bcdin3d, Slc44a3, Ugt1a6a, Sesn3, Thbd, P4ha2, Slc22a17, Amph, Nbea, Tmem63c, A930024E05Rik, Gm2a, 2810429I04Rik, Col1a2,
Ass1, Xaf1, Wwtr1, Polr2d, Ikzf4, Dock4, Abhd3, Zyg11a, Stk39, Paip1, A4galt, Tnfrsf18, Farp1, Ltf, Cimip3, Cyrib, Apex2, Mir468, Cisd1, Lpcat4, Dusp2, Als2, Ncoa1, Hemk2, Ceacam1,
Zfp13, A330040F15Rik, Zfp773, Mir31, Zfand4, Csad, Rps6kl1, Clic5, Scnm1, Aldh1a2, Mir1199, Atp8b1, Fyb1, Gm10190, Rnf227, Septin4, Rassf5, Tiam2, Asxl2, Tecpr2, Grik4, Arhgef6, Hid1, Lpp, Mrgpre,
Paip2b, Gm16023, Smim30, Kank1, Clgn, Hey1, Tctn2, Prdm1, Bambi-ps1, Dcakd, Tdrd5, Ssx2ip, Hspa1b, Pafah2, Gng2, Mfap3l, Gja4, Plekhm2, Prrt4, Ppm1k, Tgs1, 4930549G23Rik, Yju2, Gm17769, Nnat,
Clcf1, Tll2, Ppp1r21, Tbc1d8b, Nxnl2, Mir5135, Hspa14, Mapkbp1, Cblb, Psma8, Ppp1r9a, Gpr25, Arhgef15, Wnk2, Zmat3, Apcdd1, Cnksr1, Nova1, Acox3, Wif1, Msl3, Kif19a, Itga8, Lca5l, Actn1,
Sco2, Uchl5, Dkkl1, Tead1, Mttp, Sh2b2, B4galnt3, Slc30a2, Zfp354a, Arl4c, Cfap276, Phlda2, Col23a1, Rnps1, Slc9a9, Washc2, Zfp935, Deaf1, Septin5, Sgcb, Synpo, Gm13710, Psmb7, Tomm20l, Meak7,
Rnf182, Amotl2, Ppm1j, Cadm1, Ubn1, Slc4a1ap, Cimip6, Map1a, Mau2, Plekha1, Dnaaf4, A330041J22Rik, Ttc28, Cnpy2, Ccdc39, Mycl, Prrt1, Ccdc181, Vps26c, Foxi3, Sanbr, Paox, Dmap1, Akap13, Ccdc141,
Tmie, Kctd21, Dync2h1, Cth, Emb, Thyn1, 4921504E06Rik, Fdx2, Kdm4d, Apc2, Cers6, Cfap263, BC026590, Nudt2, Pstpip1, Inava, Siae, Zdhhc16, Xpot, Lrrc61, Kif6, 4921536K21Rik, Creb5, Pde9a, Phf21a,
Gcc2, Cbln1os, Zfp85, Hes2, Copg2, Acp3, Gpr180, Mpl, Mir5126, Zmym6, Cystm1, Mzt2, Rbbp9, Tjp1, Rplp1, 4930455D15Rik, Usp54, Mreg, 2310034G01Rik, Mir3971, Fanca, Sh2d3c, Cyp27a1, Hadhb, Pgap2,
Ptpn14, Fam168a, Sema7a, Csf1, Syne4, Amdhd1, Retreg1, Nod1, Prune2, Trim6, Lrrc23, Lhfpl5, Ccdc88a, Tmed5, Vta1, Rnf157, Zkscan2, Ccdc150, 1700113A16Rik, Megf6, BC051142, Xkr5, Gm826, Cited2, Triobp,
Fbxl4, Litaf

Gene set: H3K4me1 erythroblast mm9
